Organism: Homo sapiens
Source: Harmonizome dataset MotifMap Predicted Transcription Factor Targets
Set type: transcription factor
Association: target gene-transcription factor associations predicted using known transcription factor binding site motifs
Measurement: association by computational motif search

Genes (479):
PHOSPHO2-KLHL23, UNC50, TTPAL, DLEC1, NEDD1, NDOR1, ZNF213, LAMB2, COPG1, PHAX, BTF3L4, GOSR2, SCFD1, DMTF1, VPS13B, ATG4C, FAM8A1, PTPN12, DNAJC24, RALA, MOCS3, UBE3B, GGA1, YAE1, VPS51,
LSM14B, GATAD2A, RPL26L1, RRAGA, INO80B-WBP1, COQ4, MORC3, BCDIN3D-AS1, USP39, PCNX3, APOA5, MYG1, MPZL2, TTC23L, STAG2, USP30, FUS, TRAPPC4, CENPO, RPL6, DDX50, MRPL58, PLP2, U2AF2, AAR2,
WDR93, DNAJB9, IER2, RAB19, GBA1, RGP1, ARPC5L, LYRM7, DDX21, DBNL, RMND5B, YPEL3, CYTH2, METTL23, MLEC, NAA60, LINC00339, YKT6, MIR497, CCND2, INTS5, TOR1B, RNF43, SEC14L1, SLC39A9,
ZNF687, ATG16L1, MANBAL, MARK3, TRIOBP, EMC4, MPDU1, MAPRE1, KAZN, GTF3C5, PPIL2, NR1H2, INO80B, DENND4B, BMP2K, RENBP, FBXO22, ZSWIM4, FERMT3, PRMT1, TACC2, ZNF410, NDUFB9, DHX8, SCYL2,
ARID4A, SPRED1, DISP1, PIK3R2, MOB1B, NIPBL, PCBP1, AFTPH, SIPA1, GNAI2, GNAI3, MRPL20, RBM8A, POLR3D, EIF3M, LYSET, PPME1, CSTF2, SZT2, HDAC3, ESCO2, ZFP3, SEPTIN4, CSTF1, PDCD6,
SCAI, TMC4, SLC35F6, SP2, CSK, ZDHHC5, PARP8, CEP95, VMA21, PLD3, EIF2A, RPS6, KIF22, CUL9, KTI12, PHF20L1, EME2, CAMKV, ING2, ATP7A, LPIN3, TBP, FCF1, BZW1, MIR5091,
INPP5B, FIBP, RAMAC, UBXN1, DNTTIP1, EFCAB12, MFN1, POU3F3, MDS2, ZMPSTE24, LRRC8A, SAXO2, LOC100288842, EPN1, RNF167, ZNF462, NTMT1, GFM1, TBPL1, INTS3, ANKRD24, ZCCHC9, PKIB, ARFIP1, FAF2,
DTX2, FBXO36, IRF6, LOC100289495, GLYCTK, TIMMDC1, SETD5, TRAF7, TARS3, C22orf46P, MIR330, HPN, HMBS, NDUFB5, ZSWIM8, ODAD4, MIR212, TWNK, LONRF3, PRKAB1, OGFOD1, NDUFA13, MAT2B, DOCK2, VTA1,
PSMB4, TRMT10B, ANAPC4, ERCC4, NKD1, THAP11, WDR44, GEN1, GRPEL2, UBE4A, RAD23A, RASGRP2, CHRD, SARS1, CRB3, SUPT6H, MRPS21, PCBP2, GABARAPL2, TRIM41, DHRS13, RNF20, ZDHHC4, TRO, XPNPEP3,
RARS1, CSTF3-DT, GEMIN7, KHDRBS1, TMEM179B, CDC45, PCOTH, CRB1, INAVA, MRPS26, LRRC49, PRRG2, DMAP1, CKS1B, DORIP1, CTTNBP2NL, TSNAX, MORN2, ZNF646, NOL12, ABI2, C12orf76, OXNAD1, SNORD42B, SASH3,
WBP2, GPATCH2L, ARHGAP30, SF3B5, CNST, SLC36A1, SDHD, ANTKMT, FAAH, TPGS1, INVS, NXF1, ODF2, SNRPE, HSP90AB1, LOC729683, VPREB3, PIK3CA, SLC35A4, CIMAP1B, DDX19A, ZNF7, VTI1A, ZSCAN21, NIPSNAP1,
LONP2, BTBD19, CFL1P1, FAM91A1, VPS16, EXOSC4, PPP4C, RRS1, KLHDC2, ZKSCAN3, EIF3G, FBXO38, SEMA3F, SSBP1, FANCD2, EDC4, UBL5, BTAF1, NASP, GRHL3, TPD52L3, ENY2, ZSCAN16, DNAI1, WDR83,
LRRC46, SMIM26, MELK, RPLP0, ATF4, PTPRH, LOC642852, DDX55, ARL5B, CRIPT, PSEN1, PDE12, WDR55, MON2, NAE1, TTC14, CXADR, TBC1D17, PSD4, NMNAT1, ATAT1, TFG, PARG, RPS5, SF3B3,
LIN28A, ZNF740, DNAJA1, CDC37L1, IFT81, ELP2, POLR2F, WASHC4, THTPA, PARP3, ZBTB37, NMB, TGIF2, PIGW, SREK1, MAD2L1BP, UPF1, C19orf67, EXOC1, PAFAH1B2, DRAP1, MRPL33, RPL27, TNRC6A, AP4M1,
RWDD2A, USE1, UQCRH, CPEB4, MLYCD, PHKB, WDR3, ZBTB7B, PIK3C2A, ACVR2A, DCAF10, FBXO28, CCZ1, PGAM5, TSNAX-DISC1, FAM228B, GABARAP, NGRN, SLF1, ZNHIT2, FAM149B1, LEMD3, GMPR2, ALKBH3, TSSC4,
RASSF1, ZRANB2-DT, NCBP2AS2, MAGEF1, LRRC28, CDK13, PAIP2, PARD6B, NCAPG, SRCAP, RPS6KC1, SEC24C, DPCD, ZNF35, SUDS3, ZSCAN9, CTR9, CNOT10, CENPQ, CCDC134, MATN3, NXT2, SMCR8, DHX33, GADD45B,
TTC16, ACTR6, CLPTM1, SECISBP2, SND1, NGDN, RSPRY1, TIMM17A, DCAF15, CLTA, MRPS18B, OST4, MIR4727, DNAAF8, APOM, RNF214, MAGED2, ZKSCAN1, MED15, NUP214, RMDN2, TMEM198, SEC24A, KLHDC3, PHOSPHO2,
PRELID1, TSC2, STAMBP, TESK1, RPL7L1, TCF7, RPRD1B, TENT2, ENTR1, COX14, TENT5A, TSPAN31, TOMM40, MIR3124, PIK3C3, ARMC9, ARPC4, AHSA1, ISCU, KATNIP, SARS2, PPIG, ATP1B3, MIR1539, FUBP3,
PCNA, ZNF408, MASTL, CCDC171, SNORD43, RER1, PGBD4, COX6A1, MARK2, RPS19, FKBP2, POLR2H, EGR1, KIF9-AS1, UBFD1, SPOPL, YJEFN3, DLX4, DLST, RB1, TAPBP, ZKSCAN7, PEX39, HIPK1, WDR37,
PRDX5, XPOT, HMGN4, EEF1B2

Set: GABP
